late endosome to lysosome transport
Bos taurus, Gene Ontology annotations

The directed movement of substances from late endosome to lysosome.

Identifier: GO:1902774
Parent terms: is a lysosomal transport
Aspect: biological process
Evidence codes: IBA biological aspect of ancestor; IEA electronic annotation; ISS sequence or structural similarity

Genes annotated directly (2):
- ARL8B (ADP ribosylation factor like GTPase 8B): involved in, IEA; ISS; IBA
- ARL8A (ADP ribosylation factor like GTPase 8A): involved in, IBA

Genes annotated directly: involved in, IEA (7):
CHMP1B, CHMP3, CHMP4A, CHMP4C, CHMP5, CHMP6, VPS41
